Disease: pontocerebellar hypoplasia type 5
Species: Xenopus laevis
Database: Alliance of Genome Resources disease annotations
Description: A pontocerebellar hypoplasia that is characterized by severe olivopontocerebellar hypoplasia and degeneration leading to early lethality, has material basis in autosomal recessive inheritance of mutation in the TSEN54 gene.
Identifier: DOID:0060274
Synonyms: fetal-onset olivopontocerebellar hypoplasia; PCH5
Parent terms: is a pontocerebellar hypoplasia
Evidence codes: IEA electronic annotation

Associated genes (1):
- tsen54.L (tRNA splicing endonuclease subunit 54 L homeolog): implicated via orthology, IEA based on TSEN54 (Hsa)
